GO term: betaine-aldehyde dehydrogenase (NAD+) activity
Species: Danio rerio
Database: Gene Ontology annotations
Description: Catalysis of the reaction: betaine aldehyde + NAD+ + H2O = betaine + NADH + H+.
Identifier: GO:0008802
Parent terms: is a aldehyde dehydrogenase (NAD+) activity
Aspect: molecular function
Evidence codes: IEA electronic annotation; ISS sequence or structural similarity

Genes annotated directly (1):
- aldh7a1 (aldehyde dehydrogenase 7 family, member A1): enables, IEA; ISS
